mushroom body beta' lobe slice 2
Drosophila melanogaster, Alliance of Genome Resources curated wild-type expression

Distal-most slice of the mushroom body beta' lobe.

Identifier: FBbt:00100279
Synonyms: beta' lobe 2; beta'2; beta'2 compartment; mushroom body beta' lobe segment 2; mushroom body beta' lobe tip
Parent terms: is a mushroom body beta' lobe slice

Genes expressed here (3):
- DAT (Dopamine transporter): (adult stage, in situ reporter) PMID:26627257
- Oamb (Octopamine receptor in mushroom bodies): (adult stage, in situ reporter) PMID:25728694; (adult stage, in situ reporter) PMID:25262493; 3 more
- amn (amnesiac): (adult stage, in situ reporter) PMID:18395827; (adult stage, in situ reporter) PMID:26627257
